# mesoderm development

Organism: Canis lupus familiaris
Source: Gene Ontology annotations
Aspect: biological process
Evidence codes: IEA electronic annotation

The process whose specific outcome is the progression of the mesoderm over time, from its formation to the mature structure. The mesoderm is the middle germ layer that develops into muscle, bone, cartilage, blood and connective tissue.

Genes annotated directly: involved in, IEA (4):
DLL4 SMAD2 BMP4 NOG

Further genes annotated to more specific terms (21):
- AMH (anti-Mullerian hormone)
- CITED2 (Cbp/p300 interacting transactivator with Glu/Asp rich carboxy-terminal domain 2)
- CRB2 (crumbs cell polarity complex component 2)
- DAND5 (DAN domain BMP antagonist family member 5)
- EOMES (eomesodermin)
- ITGA2 (integrin subunit alpha 2)
- ITGA3 (integrin subunit alpha 3)
- ITGA8 (integrin subunit alpha 8)
- KDM6B (lysine demethylase 6B)
- MESP1 (mesoderm posterior bHLH transcription factor 1)
- MESP2 (mesoderm posterior bHLH transcription factor 2)
- MSGN1 (mesogenin 1)
- NODAL (nodal growth differentiation factor)
- SIX2 (SIX homeobox 2)
- SMIM43 (small integral membrane protein 43)
- SMO (smoothened, frizzled class receptor)
- SNAI1 (snail family transcriptional repressor 1)
- TAF10 (TATA-box binding protein associated factor 10)
- TBX19 (T-box transcription factor 19)
- TBXT (T-box transcription factor T)
- ZFP36L1 (ZFP36 ring finger protein like 1)

Identifier: GO:0007498
Parent terms: is a tissue development; is a animal gross anatomical part developmental process
Child terms with annotated genes: gonadal mesoderm development (1); mesoderm morphogenesis (15); lateral mesoderm development (5); mesendoderm development (3); intermediate mesoderm development (1)
